microRNA set: CLCN2
Species: Homo sapiens
Database: miEAA, miRTarBase mature

microRNAs (2):
hsa-miR-335-5p, hsa-miR-1260b
